Relations of Homo sapiens TTC9C in curated interaction databases, through Pathway Commons

TTC9C interacts with ACADL (BioGRID) [PMID 33961781]; ADAR (BioGRID) [PMID 35831314]; AEBP2 (IntAct/BioGRID) [PMID 30021884]; AHCYL1 (BioGRID) [PMID 22939629]; AIP (BioGRID) [PMID 35831314]; ARB2A (BioGRID) [PMID 33961781]; ASCC3 (BioGRID) [PMID 33961781]; ATP5PB (BioGRID) [PMID 33961781]; ATP6V0A1 (BioGRID) [PMID 33961781]; ATP6V0A2 (BioGRID) [PMID 33961781]; ATP6V1C2 (IntAct/BioGRID) [PMID 26496610]; BCAR1 (BioGRID) [PMID 33001583]; BTBD1 (BioGRID) [PMID 33961781]; BTK (IntAct/BioGRID) [PMID 28514442, 33961781]; CCNF (BioGRID) [PMID 36114006]; CDC37 (IntAct/BioGRID) [PMID 25036637, 33961781]; CDC42BPB (BioGRID) [PMID 33961781]; CDK13 (BioGRID) [PMID 26186194]; CDYL (IntAct/BioGRID) [PMID 32296183]; CFTR (IntAct) [PMID 36012204]; CSNK1A1 (IntAct/BioGRID) [PMID 28514442, 33961781]; CUL7 (BioGRID) [PMID 33961781]; CUL9 (BioGRID) [PMID 33961781]; DIP2A (BioGRID) [PMID 33961781]; DLX6 (BioGRID) [PMID 33961781].
TTC9C interacts with DNAJB1 (BioGRID) [PMID 35271311]; DNAJC8 (BioGRID) [PMID 35271311]; ECT2L (IntAct/BioGRID) [PMID 32203420]; EDRF1 (BioGRID) [PMID 33961781]; EML5 (BioGRID) [PMID 33961781]; EPB41L5 (BioGRID) [PMID 33961781]; FBH1 (BioGRID) [PMID 33961781]; FBXL14 (IntAct/BioGRID) [PMID 28514442, 33961781]; FBXL18 (BioGRID) [PMID 33961781]; FBXL3 (BioGRID) [PMID 33961781]; FBXL4 (IntAct/BioGRID) [PMID 28514442, 33961781]; FBXL5 (IntAct/BioGRID) [PMID 28514442]; FBXO10 (BioGRID) [PMID 33961781]; FBXO22 (BioGRID) [PMID 33961781]; FBXO25 (BioGRID) [PMID 20473970]; FBXO28 (BioGRID) [PMID 33961781]; FBXO38 (BioGRID) [PMID 33961781]; FBXO42 (BioGRID) [PMID 33961781]; FBXO7 (BioGRID) [PMID 33961781]; FBXW2 (BioGRID) [PMID 33961781]; FBXW8 (BioGRID) [PMID 33961781]; FBXW9 (BioGRID) [PMID 33961781]; FLII (BioGRID) [PMID 33961781]; FN1 (IntAct/BioGRID) [PMID 19738201]; GNB2 (BioGRID) [PMID 33961781].
TTC9C interacts with GOLGA2 (IntAct/BioGRID) [PMID 25416956]; GREB1 (BioGRID) [PMID 33961781]; GREB1L (BioGRID) [PMID 33961781]; GTF2H1 (BioGRID) [PMID 33961781]; HSF2BP (IntAct/BioGRID) [PMID 32296183]; HSP90AA1 (IntAct/BioGRID) [PMID 19875381, 33961781]; HSP90AB1 (BioGRID) [PMID 33961781]; HSP90AB4P (BioGRID) [PMID 33961781]; HSPA8 (BioGRID) [PMID 33961781]; ITGA4 (BioGRID) [PMID 22623428]; KDELR1 (BioGRID) [PMID 33961781]; KIF21A (IntAct/BioGRID) [PMID 26496610]; KRT31 (IntAct/BioGRID) [PMID 32296183]; KRT34 (IntAct/BioGRID) [PMID 32296183]; KRT40 (IntAct/BioGRID) [PMID 32296183]; LCK (BioGRID) [PMID 34079125]; LIPA (BioGRID) [PMID 33961781]; LZTS1 (IntAct/BioGRID) [PMID 32296183]; MAPK3 (IntAct/BioGRID) [PMID 26496610]; MEOX2 (IntAct/BioGRID) [PMID 25416956, 32296183]; MILR1 (BioGRID) [PMID 33961781]; MMGT1 (IntAct/BioGRID) [PMID 26496610]; MND1 (BioGRID) [PMID 33961781]; MRPS18C (BioGRID) [PMID 33961781]; MYO19 (IntAct/BioGRID) [PMID 26496610].
TTC9C interacts with NADSYN1 (BioGRID) [PMID 33961781]; NEK7 (BioGRID) [PMID 35831314]; NICN1 (IntAct/BioGRID) [PMID 32296183]; PHKA1 (BioGRID) [PMID 33961781]; PLD2 (BioGRID) [PMID 33961781]; PLEKHF2 (IntAct/BioGRID) [PMID 32296183]; PNMA1 (IntAct/BioGRID) [PMID 25416956]; POLE (BioGRID) [PMID 33961781]; POLE2 (BioGRID) [PMID 33961781]; PPIB (IntAct/BioGRID) [PMID 30021884]; PPM1G (BioGRID) [PMID 22939629]; PRKACG (IntAct/BioGRID) [PMID 28514442]; PTGES3 (BioGRID) [PMID 33961781]; RAP1GDS1 (BioGRID) [PMID 33961781]; RFX2 (BioGRID) [PMID 33961781]; RHOF (BioGRID) [PMID 33961781]; RNF111 (IntAct/BioGRID) [PMID 28514442]; RTEL1 (BioGRID) [PMID 33961781]; SEC24A (BioGRID) [PMID 22939629]; SECISBP2 (BioGRID) [PMID 35831314]; SIX1 (BioGRID) [PMID 33961781]; SKP1 (IntAct/BioGRID) [PMID 25416956, 26496610, 32296183, 33961781]; SKP2 (IntAct/BioGRID) [PMID 28514442, 33961781]; SLC66A1LP (BioGRID) [PMID 33961781]; SMAD4 (BioGRID) [PMID 33961781].
TTC9C interacts with SPRTN (BioGRID) [PMID 33961781]; SRXN1 (BioGRID) [PMID 22939629]; SUGT1 (BioGRID) [PMID 33961781]; SUV39H2 (BioGRID) [PMID 33961781]; TADA2A (IntAct/BioGRID) [PMID 25416956]; TCIRG1 (BioGRID) [PMID 33961781]; TGFBRAP1 (BioGRID) [PMID 33961781]; TIPARP (BioGRID) [PMID 35439318]; TOLLIP (IntAct/BioGRID) [PMID 32296183]; TRIM54 (IntAct/BioGRID) [PMID 32296183]; TTLL12 (BioGRID) [PMID 22939629]; UBA2 (BioGRID) [PMID 22939629]; UBE2C (BioGRID) [PMID 22939629]; UBE2V1 (BioGRID) [PMID 22939629]; UBE2V2 (BioGRID) [PMID 22939629]; UBE4B (BioGRID) [PMID 22939629]; UBL7 (BioGRID) [PMID 22939629]; UBQLN4 (BioGRID) [PMID 22939629]; UCHL3 (BioGRID) [PMID 22939629]; UFC1 (BioGRID) [PMID 22939629]; UNC45A (BioGRID) [PMID 33961781]; USHBP1 (IntAct/BioGRID) [PMID 32296183]; USP19 (BioGRID) [PMID 33961781]; VCAM1 (IntAct) [PMID 22623428]; VPS11 (BioGRID) [PMID 33961781].
TTC9C interacts with VPS4B (BioGRID) [PMID 22939629]; YAP1 (BioGRID) [PMID 22939629]; ZBTB2 (BioGRID) [PMID 33961781]; ZFYVE19 (BioGRID) [PMID 22939629]; ZIM2 (BioGRID) [PMID 33961781]; ZNRD2 (BioGRID) [PMID 22939629]; ZRANB1 (BioGRID) [PMID 35944360]; ZRANB2 (BioGRID) [PMID 22939629].